Organism: Homo sapiens
Source: Enrichr library DisGeNET
Set type: genes associated with a disease
Resource: https://www.disgenet.org

Genes (113):
- ADAM19 (ADAM metallopeptidase domain 19)
- AGER (advanced glycosylation end-product specific receptor)
- ANGPTL2 (angiopoietin like 2)
- AOC2 (amine oxidase copper containing 2)
- AOC3 (amine oxidase copper containing 3)
- BEST1 (bestrophin 1)
- BLK (BLK proto-oncogene, Src family tyrosine kinase)
- C2 (complement C2)
- C9 (complement C9)
- CAMP (cathelicidin antimicrobial peptide)
- CAST (calpastatin)
- CCL19 (C-C motif chemokine ligand 19)
- CCL2 (C-C motif chemokine ligand 2)
- CCL21 (C-C motif chemokine ligand 21)
- CCR2 (C-C motif chemokine receptor 2)
- CD28 (CD28 molecule)
- CD40 (CD40 molecule)
- CD40LG (CD40 ligand)
- CD83 (CD83 molecule)
- CKLF (chemokine like factor)
- COL4A5 (collagen type IV alpha 5 chain)
- CPN1 (carboxypeptidase N subunit 1)
- CSF2 (colony stimulating factor 2)
- CTSL (cathepsin L)
- DAG1 (dystroglycan 1)
- DHX9 (DExH-box helicase 9)
- DMD (dystrophin)
- EXOSC10 (exosome component 10)
- FAM167A (family with sequence similarity 167 member A)
- FBN1 (fibrillin 1)
- FOXP3 (forkhead box P3)
- FSCN1 (fascin actin-bundling protein 1)
- FSD1 (fibronectin type III and SPRY domain containing 1)
- FSD1L (fibronectin type III and SPRY domain containing 1 like)
- GARS1 (glycyl-tRNA synthetase 1)
- GLIS3 (GLIS family zinc finger 3)
- HERC5 (HECT and RLD domain containing E3 ubiquitin protein ligase 5)
- HGF (hepatocyte growth factor)
- HLA-A (major histocompatibility complex, class I, A)
- HLA-B (major histocompatibility complex, class I, B)
- HLA-DPA1 (major histocompatibility complex, class II, DP alpha 1)
- HLA-DPB1 (major histocompatibility complex, class II, DP beta 1)
- HLA-DRB1 (major histocompatibility complex, class II, DR beta 1)
- HMGB1 (high mobility group box 1)
- HPRT1 (hypoxanthine phosphoribosyltransferase 1)
- HSPD1 (heat shock protein family D (Hsp60) member 1)
- ICAM1 (intercellular adhesion molecule 1)
- ICOSLG (inducible T cell costimulator ligand)
- IFIH1 (interferon induced with helicase C domain 1)
- IFNA1 (interferon alpha 1)
- IFNA13 (interferon alpha 13)
- IFNB1 (interferon beta 1)
- IL10 (interleukin 10)
- IL15 (interleukin 15)
- IL17A (interleukin 17A)
- IL1A (interleukin 1 alpha)
- IL1B (interleukin 1 beta)
- IL1RAPL2 (interleukin 1 receptor accessory protein like 2)
- IL2 (interleukin 2)
- IL2RA (interleukin 2 receptor subunit alpha)
- IL6 (interleukin 6)
- IRF5 (interferon regulatory factor 5)
- ISG15 (ISG15 ubiquitin like modifier)
- ISG20 (interferon stimulated exonuclease gene 20)
- LAMC2 (laminin subunit gamma 2)
- LILRB1 (leukocyte immunoglobulin like receptor B1)
- LOC102723996 (ICOS ligand)
- MBL2 (mannose binding lectin 2)
- MIR133B (microRNA 133b)
- MIR146A (microRNA 146a)
- MIR206 (microRNA 206)
- MMP1 (matrix metallopeptidase 1)
- MMP2 (matrix metallopeptidase 2)
- MMP7 (matrix metallopeptidase 7)
- MMP9 (matrix metallopeptidase 9)
- MORC3 (MORC family CW-type zinc finger 3)
- NOS2 (nitric oxide synthase 2)
- PIP (prolactin induced protein)
- PLAAT4 (phospholipase A and acyltransferase 4)
- PLCL1 (phospholipase C like 1 (inactive))
- PMS1 (PMS1 homolog 1, mismatch repair system component)
- PRF1 (perforin 1)
- PTPN22 (protein tyrosine phosphatase non-receptor type 22)
- RBM45 (RNA binding motif protein 45)
- RIGI (RNA sensor RIG-I)
- RMI2 (RecQ mediated genome instability 2)
- ROBO3 (roundabout guidance receptor 3)
- SLC2A10 (solute carrier family 2 member 10)
- SOD1 (superoxide dismutase 1)
- SPP1 (secreted phosphoprotein 1)
- STAT1 (signal transducer and activator of transcription 1)
- STAT4 (signal transducer and activator of transcription 4)
- STING1 (stimulator of interferon response cGAMP interactor 1)
- SYNM (synemin)
- TGFB1 (transforming growth factor beta 1)
- TGM2 (transglutaminase 2)
- TIMP1 (TIMP metallopeptidase inhibitor 1)
- TLR3 (toll like receptor 3)
- TLR4 (toll like receptor 4)
- TLR7 (toll like receptor 7)
- TNF (tumor necrosis factor)
- TNFRSF1B (TNF receptor superfamily member 1B)
- TP53 (tumor protein p53)
- TRAF6 (TNF receptor associated factor 6)
- TRBV20OR9-2 (T cell receptor beta variable 20/OR9-2 (non-functional))
- TRIM21 (tripartite motif containing 21)
- TRIM24 (tripartite motif containing 24)
- TRIM33 (tripartite motif containing 33)
- TTN (titin)
- TYK2 (tyrosine kinase 2)
- UCN2 (urocortin 2)
- USP18 (ubiquitin specific peptidase 18)
- VEGFA (vascular endothelial growth factor A)

Set: Dermatomyositis
